Organism: Homo sapiens
Source: Harmonizome dataset GAD Gene-Disease Associations
Association: gene-disease associations curated from genetic association studies
Measurement: genetic association by data aggregation from genome-wide association and other genetic association studies

Genes (22):
- MICA (MHC class I polypeptide-related sequence A)
- MICB (MHC class I polypeptide-related sequence B)
- MEFV (MEFV innate immunity regulator, pyrin)
- ACE (angiotensin I converting enzyme)
- SOD2 (superoxide dismutase 2)
- MBL2 (mannose binding lectin 2)
- ITGA2 (integrin subunit alpha 2)
- HLA-B (major histocompatibility complex, class I, B)
- HLA-A (major histocompatibility complex, class I, A)
- TAP1 (transporter 1, ATP binding cassette subfamily B member)
- TAP2 (transporter 2, ATP binding cassette subfamily B member)
- HLA-C (major histocompatibility complex, class I, C)
- F2 (coagulation factor II, thrombin)
- CYP1A1 (cytochrome P450 family 1 subfamily A member 1)
- CXCR2 (C-X-C motif chemokine receptor 2)
- IL1A (interleukin 1 alpha)
- TNF (tumor necrosis factor)
- NOS3 (nitric oxide synthase 3)
- CTLA4 (cytotoxic T-lymphocyte associated protein 4)
- F5 (coagulation factor V)
- VEGFA (vascular endothelial growth factor A)
- CCL2 (C-C motif chemokine ligand 2)

Gene set: Behcet's disease
